serotonin-gated monoatomic cation-selective channel activity (GO:0022850)
Mus musculus, miEAA, GO Annotations indirect mature

microRNAs (5):
- mmu-miR-188-5p
- mmu-miR-1903
- mmu-miR-297a-5p
- mmu-miR-297b-5p
- mmu-miR-297c-5p
